# abnormal plasma cell differentiation

Organism: Mus musculus
Source: Mouse Genome Informatics, Mammalian Phenotype annotations of single-gene genotypes

atypical production of or inability to produce terminally differentiated, post-mitotic, short-lived cells of the B cell lineage devoted to producing large amounts of immunoglobulin

Genes whose perturbation gives this phenotype (11):
- Blnk (B cell linker): Blnk<tm1Dkit>/Blnk<tm1Dkit> PMID:16481047
- Card11 (caspase recruitment domain family, member 11): Card11<em1Welu>/Card11<em1Welu> PMID:31784498; Card11<em2Welu>/Card11<em2Welu> PMID:31784498
- Cd36 (CD36 molecule): Cd36<tm1Mfe>/Cd36<tm1Mfe> PMID:18097024
- Ighg1 (immunoglobulin heavy constant gamma 1 (G1m marker)): Ighg1<em1Wliu>/Ighg1<em1Wliu> PMID:30287618
- Ighg2c (immunoglobulin heavy constant gamma 2C): Ighg2c<em1Wliu>/Ighg2c<em1Wliu> PMID:35133976; Ighg2c<em2Wliu>/Ighg2c<em2Wliu> PMID:35133976
- Ighm (immunoglobulin heavy constant mu): Ighm<tm1.1(IGH-2)Cog>/Ighm<tm1.1(IGH-2)Cog> PMID:20133609
- Lpxn (leupaxin): Lpxn<tm1b(EUCOMM)Hmgu>/Lpxn<tm1b(EUCOMM)Hmgu> PMID:32269569
- Nfkb2 (nuclear factor of kappa light polypeptide gene enhancer in B cells 2, p49/p100): Nfkb2<Lym1>/Nfkb2<Lym1> PMID:18025196
- Prkcd (protein kinase C, delta): Prkcd<tm1Kin>/Prkcd<tm1Kin> PMID:16481047
- Rarres1 (retinoic acid receptor responder (tazarotene induced) 1): Rarres1<tm1.2Mhl>/Rarres1<tm1.2Mhl> PMID:35541897
- Siglecg (sialic acid binding Ig-like lectin G): Siglecg<tm1Lnit>/Siglecg<tm1Lnit> PMID:17572677

Identifier: MP:0008099
Parent terms: is a abnormal B cell differentiation; is a abnormal plasma cell morphology
